Deafness enamel hypoplasia nail defects
Homo sapiens, Enrichr library Rare Diseases AutoRIF ARCHS4 Predictions

Set type: genes associated with a disease
Resource: https://amp.pharm.mssm.edu/geneshot/

Genes (200):
HERC2, BAHCC1, UBA2, KNTC1, FANCI, XPO5, RP11-613F7.1, NSUN2, NAA38, SRRM2, MCM3, MCM7, POLD1, TOPBP1, ESYT2, PCNT, TAOK2, SF3A2, UPF1, DHX30, NDUFA3, LONP1, ATXN2L, LARP1, SCRIB,
TYK2, MTREX, TCF3, CHD4, PTBP1, VARS1, MYO19, SRRT, RAI1, GTF3C1, SFPQ, MTA1, ATAD3A, KIFC1, FBXL19, SNRNP200, TAF15, MKI67, TRRAP, CHTF18, PRRC2B, DDB1, POLR3D, CHERP, SLC35D2,
DNM2, LENG8, E2F1, GCN1, HNRNPL, EHMT1, POM121, THOP1, RPL29P11, NCAPG2, EIF4G1, LIG1, PRKDC, MYBL2, EIF4B, ANAPC2, INPPL1, NMT1, ACIN1, RP11-958N24.1, HUWE1, CLASRP, TRIM6, PES1, CAD,
HNRNPUL1, WDR6, PRPF19, SH2B1, MTOR, TRMT1, MCM2, MCM3AP, CLUH, DDX11, TGS1, SMC1A, BRCA1, MDN1, WDR62, PRR12, NCAPD3, INCENP, SEC16A, GTPBP2, UBR4, TONSL, TRIM28, KHSRP, EEF2,
SSRP1, SRCAP, GART, HEATR1, MDC1, NUP153, HCFC1, URB1, MYBBP1A, NOC2L, PIEZO1, WDR90, PILRB, DHX9, BCR, REPIN1, RCC1, CDT1, LMNB2, FCRL6, GANAB, NSD2, PPP6R1, LAIR2, ZMYM3,
EP400, NUP210, CEP192, SMPD4, UBTF, RP11-22B23.1, DDX54, PKD1P1, U2AF2, SF3B3, SMARCD1, NUMA1, SUGP2, EIF3B, IKBKB, KDM5C, ACACA, NUP188, FUS, ANAPC1, IMPDH2, PRPF8, SRSF1, ILF3, SND1,
HTT, INTS1, SYMPK, NEURL4, TBCD, PARP1, NPLOC4, KPNB1, SMG5, FASN, PKN1, PASK, IQGAP3, LLGL1, TFDP1, ESPL1, SCAF4, LRPPRC, PRRC2A, BLTP2, MYB, FOXM1, PHRF1, ZNF321P, TICRR,
DHX37, RCC2, CACNA2D2, MACROH2A1, NOP9, MAZ, CPSF1, SUPT6H, PCNX3, HDGF, CNOT1, CPSF7, EEF1G, HNRNPU, AK2, NCAPD2, MCM4, TMPO, XPO1, NUP205, MCM5, CCAR2, TSSK5P, LMNB1, DUS1L
